# CIT (citron rho-interacting serine/threonine kinase)

Organism: Homo sapiens
Source: KEA3, Cheng.PPI library
Content: binding partners compiled by Cheng and colleagues

Interacting proteins (10):
DISC1, DLG4, ELAVL1, GRIN2D, RAC1, RHOA, RHOB, RHOC, RND3, SUMO1
